# Male Infertility MP:0001925

Organism: Mus musculus
Source: Enrichr library MGI Mammalian Phenotype Level 4 2024
Set type: genes associated with a phenotype
Resource: http://www.informatics.jax.org/

Genes (719):
Rbmxl2, H3-3A, Ret, Bscl2, Agps, Gga1, Mdc1, Atf4, Mkrn2, Cdo1, Baz1a, Vsx2, Atm, Ddx19b, Lrig3, Six5, Dnah8, Ubb, Ybx3, Sohlh1, Plcd4, Ccnb1ip1, Vps13a, Lrp8, Cimap3,
Apaf1, Cwc27, Ptch1, Nxf2, Ap3d1, Spag17, Gamt, Hook1, Cdkn2a, SGO2, Jund, Sccpdh, Plcb1, Rbm5, Cfap70, Ppp2r1b, Gk2, Ptger2, Cdk16, Stx2, Dcun1d1, Ing2, Tlr6, Rad51c, Kit,
Mlx, CCDC169-SOHLH2, Pacrg, Ubr2, Poc1b, Dhh, Aimp1, Tnp1, Jam3, Cetn1, Ssh2, Ehd1, Mad2l2, Rxrb, Serpina5, Il2rb, Nanos3, Akap3, Sycp1, Pramex1, Septin10, Wt1, Lrguk, AU040320, Cbfa2t2,
Adcy10, Unc5c, Fancb, Dync1h1, Safb, Efnb2, Prdm14, Spmap2, Dync1li2, Hormad1, Rad50, Boll, Prkra, Slc72a1, Pi4k2a, Rnf17, Mlh1, Topaz1, DAZ1, Tdrd6, Ptdss2, Tesmin, Bcl2l2, Egr4, Adamtsl2,
Tbccd1, Pank2, Hsd17b4, Sox3, Notch3, Man2a2, Prss50, Cldn11, Map2, Ccdc136, Hoatz, MORC2, Map3k4, Ppp3r2, C14ORF39, Cops7a, Cox7b2, Rpl10l, Ldhc, Samd4, Hsf5, Agbl5, S1pr3, Herc1, Enkur,
CGB1, Syce3, Slc9a8, Ros1, Bbs7, Tasp1, L1cam, Prnp, Bcl2l1, H1f7, Rnf41, Lsr, Mpz, Ddx25, Cga, Adrm1, Ccdc191, Herc2, Lrrc23, Mecp2, Actl7b, Smcp, Ncoa5, Armc2, Foxo4,
Mybl1, Rara, Cnpy4, Fbxo24, Dnaaf5, Adra1b, Kash5, Grm1, Cby1, Smap2, Vangl2, Ddx4, Phf7, Foxi1, Sirt1, Dusp7, Cfap65, Cfap157, Ndc1, Hormad2, Lep, Gopc, Cfap44, Tdrd9, Fanci,
Pgk2, Cul4a, Eno4, Sms, C1ORF146, Tent5c, M1ap, Vrk1, Ddx3x, Ccnt2, Pnldc1, Tdrd5, Fus, Hspa4, Enpp1, Sofu1, Aktip, Tyrp1, Bbs1, Dazap1, Dnai4, Runx1t1, Riok3, Catsper1, Fancc,
Mlh3, Usp1, Prm2, Rsph1, Stam, Pafah1b1, Atp1a4, Kcnu1, Osbp2, Ttll1, Ube2b, Odad2, Nectin2, Zfp628, Reep6, Bard1, Fndc3a, Tmem209, Pmfbp1, Emc10, Cep250, Fads2, Rec114, Abcg5, Papolb,
Ccne2, Arl2bp, Septin4, Ezh1, Dlec1, En1, Tnp2, Sp4, Zcwpw1, Slc26a8, Snai2, Fgfr3, Insl6, Slc9a1, Dnd1, Cfap45, Spink2, Foxp3, Dnali1, C3ORF62, Tdrd12, Hoxa13, Fam91a1, Pafah1b2, Wdr11,
B4galnt1, Cdk5rap2, Pick1, Rimklb, Pms2, Mapk6, Maz, Ccnyl1, Gatm, Tsks, Pomgnt1, Ggnbp1, Bbs2, Epb41l2, L2hgdh, Ptpn14, Ttll9, Nphp1, Smpd4, Vdr, Cbx3, Prop1, Orai1, Catsperz, Mitf,
Nexmif, Resf1, DEFB128, Tial1, Fmn1, Glra1, Pcm1, Cstf2t, Morc1, Trappc2l, Crem, Meioc, Esr1, Vgf, Tekt2, ZNF384, Cfap57, Taldo1, Agtpbp1, Ak7, Nanos2, Gmnc, Dmd, Gja1, Tdrd1,
Rfx2, Tafazzin, Mcph1, Ift56, Golga3, Efna5, Scmh1, Bmi1, Tex15, Hip1, Rad23b, Plin2, Pla2g2c, Mcm8, Kif18a, Bbs4, Plcb2, Prkcq, Lhcgr, Iqcg, Zfp296, Nsun2, Hoxd11, Odf4, Tpgs2,
Asz1, Nek1, Scml2, Chd5, Pspc1, Lepr, Paip2, Brdt, Cdc14a, Ip6k1, Dpy19l2, Hmga1, Prl3d1, Nhlh2, Mcidas, Gas2l1, Cep63, Kpna2, Trip13, Ube2g1, Kiss1r, Tex38, Armc3, Sycp3, Mov10l1,
Lfng, Chdh, Usp42, Nkapl, Kif6, Arl6, Brd7, Crtc1, Npc1, Hoxa11, Mapk8ip2, Rfx8, Pgm3, Zfp148, Agpat1, Poc1a, Brca1, Oaz3, Cdc34, Smc1b, Ppm1d, Eif4h, Galnt3, Rarg, Catsper3,
Ppp4r1, Cfap206, Dnmt3l, Jade1, Pgap6, Spdya, Bzw1, Sox14, Adad2, Mkks, Arid1b, Taf4b, Hoxd13, Gnrhr, Aff4, Bcorl1, Kdm3a, Pax8, Mgat2, Hmga2, Clpp, Inpp5b, Spa17, Gtsf1, Tex14,
Nr0b1, Pfn4, Btbd18, Cks2, Primpol, Rad21l, Scaper, Gnpat, Ccdc62, Prnd, Mael, Cpe, Ccdc42, Gcgr, Zbtb16, Msh5, Zglp1, Gorasp2, Piwil1, Klhl10, Cacng2, Cfap119, Ccdc180, Inha, Zmym3,
Odf2, Bub1b, Spatc1l, Acrbp, Msh4, Elovl2, Tcfl5, Lbr, P2rx1, Lhx9, Kcnn2, Insl3, Sdccag8, Il3, Dgka, Zfp541, Lrrcc1, Mlxipl, Idh3b, Brca2, Ranbp9, Upf3a, Dynlt2b, Nectin3, Xpo4,
Tex19.1, Cep19, Grid2, Meig1, Tshr, Spag6, Dnaaf6, Nr5a1, Atp6ap2, Usp19, Rxfp2, Khdrbs1, Trim37, Camsap3, Cfap43, Stk11, Pfdn5, Wwc2, Fancl, Derl2, Cep68, Large1, Nfia, Ybx2, Slc12a2,
Ggnbp2, Dab1, Fkbp4, Creld2, Insl5, Arhgdia, Spag4, Ocln, Cdk4, Terb1, Sh3pxd2b, Brme1, Adamts15, HSFY1, Abcg8, Cep126, Celf1, Ubn2, Egr1, Gsk3a, Tmf1, Slc9a3, Trappc9, Ppp3cc, Slc25a31,
Gpat2, Elk1, Evx2, Esr2, Cyp19a1, Sypl1, PRDM7, Lmx1a, Scube1, Zscan21, Dzip1, Kcnj6, Lnpk, Cacnb4, Cfap91, Rorb, Meiob, Lgr4, Fancm, Adgb, Stk33, Tbpl1, Septin12, Drc1, Cfap69,
Gtf2a1, Gpx4, Golga2, Map7, Arhgef15, Hsp90aa1, Ptp4a2, Sycp2, Spata22, Atxn7, Sirt6, Xdh, Tshb, Exo1, Adad1, Tdrkh, Hsf2bp, Katnal1, Patz1, Cds1, Tssk2, Dcaf17, Chsy3, Tdrd7, Mettl13,
Kif9, Nos1, Dnhd1, Parp11, Hspa2, Adamts2, Dpy19l1, Mns1, Cep41, Hbs1l, Katnb1, Calr3, Gdf7, Spo11, Spata6, Ewsr1, Igsf11, Adam5, Cplx1, Wsb2, Dmrtc2, Dnah2, Tulp2, Etv4, Ppp1cc,
Prlr, Nell2, Kmt2e, Acox1, Kcng4, Atp7a, Camk4, Rec8, Dmrt1, Fkbp6, Tbc1d8, Atp2b4, Clgn, Spast, Etv5, Slc19a2, Cntrob, FAM209A, Wdr62, Cnot7, Ak9, Il18rap, Tex12, Rnf8, Neurl1a,
SIAH1, Trim36, Cib4, Ttc21a, Myo7a, Mmrn1, Ccdc28a, Pomk, Usp14, Sox8, Dnah1, Reln, Lrrc46, Cep78, Fbxo7, Ggt1, DYNLT2, Tg, Cib1, Cdk2, Cadm1, Akap9, Ccdc40, Npepps, Xrcc5,
Rabl2, Piwil2, Nxph1, Ccna1, Bax, Hjv, Tmc5, Tyr, Kiss1, Dhcr24, Cabcoco1, Atp10a, Stk36, Bsg, Lpin1, Parp6, Bicral, Amhr2, Tle4, Bmp8b, Sgpl1, Lipe, THUMPD3-AS1, Tnrc6b, Hydin,
Hspbp1, Agpat3, Plekha1, Gusb, Odf1, Csnk2a2, Sptbn4, Prkaca, Iqub, Gapdhs, Paip1, Mab21l1, Dnah10, Syce2, Kpna6, Sbf1, Hddc3, Fzd4, Faf1, Syce1, Brwd1, Setx, Fbxo43, Sun1, Ovch2,
Pla2g6, Adipor2, Bbox1, Tex101, Slc4a2, Eya4, Hoxa10, Tsc22d3, Ppargc1a, Ube2j1, Ebf2, Wnt7a, Clcn1, Qki, Ythdc2, Dmc1, Mir9-3, Lmtk2, Hipk4, Gal3st1, Meikin, Sgms1, Dynlrb2, Stag3, Celsr1,
Ranbp1, Pithd1, Kitl, Sox30, Ivl, Pgap1, Ly6k, Tarbp2, Trp73, Lmna, Tssk3, Kctd19, Pth2, Clcn2, Mei1, Galntl5, Drc7, Oca2, Entpd5
